# autosomal recessive cutis laxa type IIIA

Organism: Homo sapiens
Source: Rat Genome Database disease ontology annotations
Evidence codes: IAGP association of genotype and phenotype

A autosomal recessive cutis laxa type III that has material basis in homozygous mutation in the ALDH18A1 gene on chromosome 10q24.

Genes annotated directly (1):
- ALDH18A1 (aldehyde dehydrogenase 18 family member A1): IAGP from ClinVar; IAGP from OMIM; IAGP from ClinVar PMID:16199547; 8 more

Identifier: DOID:0070132
Synonyms: ALDH18A1-RELATED DE BARSY SYNDROME; ARCL3A; CUTIS LAXA-CORNEAL CLOUDING-OLIGOPHRENIA SYNDROME; DE BARSY SYNDROME A
Parent terms: is a autosomal recessive cutis laxa type III
